# hyperproinsulinemia

Organism: Homo sapiens
Source: GenCC gene-disease validity submissions

Genes (1):
- INS (insulin): strong (autosomal dominant, Genomics England PanelApp); limited (autosomal dominant, Labcorp Genetics (formerly Invitae)) PMID:288074 PMID:381941

Identifier: MONDO:0014535
